Organism: Homo sapiens
Source: Harmonizome dataset GWASdb SNP-Disease Associations
Set type: disease
Association: gene-disease associations by manual GWAS curation
Measurement: genetic association by data aggregation from genome-wide association and other genetic association studies

Genes (20):
NPRL3 BCL11A OR51B5 HBB UBQLNL HBG1 HBBP1 OR51F1 OR52I2 CSNK2A1 OR51E2 OR51I1 RRM1 STIM1 OR51B6 PCIF1 NAP1L4 CSMD1 HBZ SYT9

Gene list: thalassemia
OMIM mapping confirmed by DO. [LS]. (Human Disease Ontology, DOID_10241)
Link: http://jjwanglab.org/gwasdb/gwasdb2/gwasdb2/go_trait/DOID:10241
